Organism: Mus musculus
Source: Alliance of Genome Resources curated wild-type expression
Aspect: anatomical structure

Genes expressed here (2):
- Krt19 (keratin 19): (TS28, immunohistochemistry) PMID:26926046; (TS24, immunohistochemistry) PMID:26926046
- Spp1 (secreted phosphoprotein 1): (TS24, immunohistochemistry) PMID:26926046; (TS25, immunohistochemistry) PMID:26926046; 2 more

Further genes annotated to more specific terms (55):
Ptpn23, Gabrp, Mmp7, Yap1, Esrra, Pdx1, Tmprss2, Fzd1, Afp, Hnf4a, Cdh17, Sox9, Eppk1, Phpt1, Axl, Pkhd1, Pkd1, Mapkapk2, Hes1, Sox17, Adamts5, Cep164, Dact1, Krt8, Slc9a6,
Sema6c, Efemp2, Otc, Srf, Tgfbr1, Cdh4, Onecut1, Ctnnb1, Krt18, Cadm1, Adipor2, Ccn1, Cd2ap, Cdh1, Adgre5, Adamtsl5, Lats2, Gsk3b, Cxcr4, Grk5, Anks6, Igdcc4, Sema5a, Amy, Foxf1,
Hnf1b, Slc40a1, Ppm1g, Abcb10, Hhex

Structure: biliary tract
Identifier: EMAPA:35172
Parent terms: part of liver and biliary system
Child terms with annotated genes: bile duct (57); biliary ductule (1)
